Organism: Gallus gallus
Source: Gene Ontology annotations
Aspect: biological process
Evidence codes: IEA electronic annotation; ISS sequence or structural similarity

Genes annotated directly (1):
- LHCGR (luteinizing hormone/choriogonadotropin receptor): involved in, ISS; IEA

GO term: cellular response to luteinizing hormone stimulus
Any process that results in a change in state or activity of a cell (in terms of movement, secretion, enzyme production, gene expression, etc.) as a result of a luteinizing hormone stimulus.
Identifier: GO:0071373
Parent terms: is a response to luteinizing hormone; is a cellular response to gonadotropin stimulus; is a cellular response to peptide hormone stimulus
